positive regulation of cell population proliferation
Canis lupus familiaris, Gene Ontology annotations

Any process that activates or increases the rate or extent of cell proliferation.

Identifier: GO:0008284
Synonyms: up regulation of cell proliferation; up-regulation of cell proliferation; upregulation of cell proliferation
Parent terms: is a regulation of cell population proliferation; is a positive regulation of cellular process
Regulates: positively regulates cell population proliferation
Child terms with annotated genes: positive regulation of mesenchymal cell proliferation (4); positive regulation of osteoblast proliferation (5); positive regulation of cell proliferation by VEGF-activated platelet derived growth factor receptor signaling pathway (3); positive regulation of fibroblast proliferation (18); positive regulation of smooth muscle cell proliferation (31); positive regulation of epithelial cell proliferation (67); positive regulation of cardiac muscle cell proliferation (8); positive regulation of glial cell proliferation (5); positive regulation of leukocyte proliferation (67); positive regulation of hair follicle cell proliferation (1); positive regulation of cell proliferation in bone marrow (1); positive regulation of cell proliferation involved in kidney development (2); positive regulation of chondrocyte proliferation (3); positive regulation of mammary stem cell proliferation (1); positive regulation of cell proliferation involved in heart morphogenesis (2); positive regulation of neural precursor cell proliferation (20); positive regulation of myoblast proliferation (4); positive regulation of stem cell proliferation (15)
Aspect: biological process
Evidence codes: IBA biological aspect of ancestor; IEA electronic annotation; ISS sequence or structural similarity

Genes annotated directly (6):
- CCKBR (cholecystokinin B receptor): involved in, ISS; IEA
- EGF (epidermal growth factor): involved in, IBA; IEA; ISS
- FGF1 (fibroblast growth factor 1): involved in, IBA; IEA; ISS
- IGF1 (insulin like growth factor 1): involved in, ISS; IBA; IEA
- IL34 (interleukin 34): involved in, IEA; IBA
- PDGFRB (platelet derived growth factor receptor beta): involved in, IBA; IEA; ISS

Genes annotated directly: involved in, IBA (33):
- IL11RA (interleukin 11 receptor subunit alpha)
- IL13RA2 (interleukin 13 receptor subunit alpha 2)
- IL12RB2 (interleukin 12 receptor subunit beta 2)
- FGF20 (fibroblast growth factor 20)
- FGF22 (fibroblast growth factor 22)
- FGF21 (fibroblast growth factor 21)
- FGF10 (fibroblast growth factor 10)
- TPD52 (tumor protein D52)
- KIT (KIT proto-oncogene, receptor tyrosine kinase)
- ERAS (ES cell expressed Ras)
- LOC100686341 (granulocyte-macrophage colony-stimulating factor receptor subunit alpha-like)
- FLT1 (fms related receptor tyrosine kinase 1)
- A0A8I3NHF3
- IL12RB1 (interleukin 12 receptor subunit beta 1)
- MYC (MYC proto-oncogene, bHLH transcription factor)
- FGF19 (fibroblast growth factor 19)
- FGF4 (fibroblast growth factor 4)
- GHR (growth hormone receptor)
- FGF23 (fibroblast growth factor 23)
- FGF8 (fibroblast growth factor 8)
- FGF6 (fibroblast growth factor 6)
- FGF17 (fibroblast growth factor 17)
- IL23R (interleukin 23 receptor)
- FLT4 (fms related receptor tyrosine kinase 4)
- MEIS1 (Meis homeobox 1)
- KRAS (KRAS proto-oncogene, GTPase)
- LEPR (leptin receptor)
- FGF5 (fibroblast growth factor 5)
- MEIS2 (Meis homeobox 2)
- FGF16 (fibroblast growth factor 16)
- FGF9 (fibroblast growth factor 9)
- IL5RA (interleukin 5 receptor subunit alpha)
- CSF2RA (colony stimulating factor 2 receptor subunit alpha)

Genes annotated directly: involved in, IEA (139):
A0A8I3NKA3, ADAM10, AGER, AIF1, AQP11, AREG, BCL2, BNC1, BST1, BTC, CACUL1, CALR, CCAR1, CCDC117, CD86, CDC7, CDK2, CDKN1A, CEP131, CEP43, CHP2, CLCF1, CLDN5, CLEC11A, CNOT6,
CNOT7, CRKL, CSF2, DDRGK1, EDN1, EGFR, EPGN, EPHA4, EPO, ERBB2, ERBB3, ERBB4, ESM1, EZH2, FBXO5, FER, FGFR1, FGFR2, FGFR3, FGFR4, FLT3LG, FN1, FOXM1, GAREM1, GDF9,
GHRH, GID8, GNAI2, GPER1, GREM1, HAS2, HCK, HCLS1, HDAC1, HDAC2, HELZ, HES5, HILPDA, HTR2B, IL11, IL15, IL1B, IL6, IL7R, INS, ITGAV, ITGB1BP1, ITGB3, JAK2, KIF14,
KIF20B, KMT2D, LAMC2, LGMN, LRP5, MAPK15, MARCHF7, MAZ, MIF, MLXIPL, MVD, MZB1, NACC1, NANOG, NCCRP1, NKX3-1, NOP2, NOTCH1, NOTCH2, NOTCH3, NTF3, NTRK3, OSM, PDCD10, PDF,
PKHD1, PLA2G1B, POU3F3, PRAME, PRC1, PRL, PROX1, PTK2, PTK2B, RAB25, RARA, RELA, RPL23, RPRD1B, RPS4X, RTKN2, SAPCD2, SFRP1, SFRP2, SHANK2, SLC25A33, SLC35F6, SMAD4, SOX4, SRPK2,
STX4, TGFA, TGFB2, TGFB3, THBS1, THPO, TIPIN, TNFSF13, VEGFC, WNT1, WNT2, WWTR1, XBP1, ZNF703

Genes annotated directly: involved in, IEA; ISS (4):
PDGFB TFAP2B TGFB1 TIMP1

Genes annotated directly: involved in, IBA; IEA (23):
- BMP4 (bone morphogenetic protein 4)
- CNTFR (ciliary neurotrophic factor receptor)
- CRLF1 (cytokine receptor like factor 1)
- CRLF2 (cytokine receptor like factor 2)
- CSF1R (colony stimulating factor 1 receptor)
- EREG (epiregulin)
- FGF3 (fibroblast growth factor 3)
- GHRHR (growth hormone releasing hormone receptor)
- HBEGF (heparin binding EGF like growth factor)
- HRAS (HRas proto-oncogene, GTPase)
- IL31RA (interleukin 31 receptor A)
- IL6R (interleukin 6 receptor)
- KITLG (KIT ligand)
- LIF (LIF interleukin 6 family cytokine)
- LIFR (LIF receptor subunit alpha)
- OSMR (oncostatin M receptor)
- PDGFA (platelet derived growth factor subunit A)
- PDGFC (platelet derived growth factor C)
- PDGFD (platelet derived growth factor D)
- PDGFRA (platelet derived growth factor receptor alpha)
- PRLR (prolactin receptor)
- SPDYA (speedy/RINGO cell cycle regulator family member A)
- TSC22D1 (TSC22 domain family member 1)

Genes annotated directly: involved in, ISS (5):
AR, CXCR3, IL3, SOX9, VEGFA

Further genes annotated to more specific terms (168):
A0A8I3NB07, A0A8I3PIW2, A0A8I3PPJ5, ACAN, ADAMTS1, AGTR1, AKT3, ANXA1, AQP1, ATF2, BCAN, BMI1, BMP10, BMPR1A, C5AR1, CCL26, CCN1, CCNE1, CCR2, CCR3, CD274, CD276, CD28, CD38, CD40LG,
CD6, CD80, CDH13, CDK6, CHRD, CLDN1, CSF1, CSF2RB, CTNNB1, DCT, DDR2, DHX9, DISC1, DLL4, DNMT1, E2F1, ECM1, EGR3, EPHB2, ERN1, EXTL3, FADD, FERMT2, FGFBP1, FOXE3,
FOXJ2, FZD3, FZD9, GATA2, GATA6, GDF2, GJA1, GPR183, HAPLN1, HAPLN2, HAPLN4, HAVCR2, HLA-DMB, HMGB1, HMGB2, HMOX1, HPSE, ICOSLG, ID2, IGF2, IGFBP2, IL12A, IL12B, IL18, IL1A,
IL21, IL23A, IL2RA, IL4, IRS2, ITGA4, JCAD, JUN, KAT7, KDM1A, KDR, LBH, LDLRAP1, LEF1, LEP, LHX2, LTBP3, LTF, MEF2D, MEGF10, MFN2, MIR320, MMP2, MMP9, NCAN,
NCK1, NCK2, NFATC2, NMBR, NR2E1, NR4A3, NUS1, OCSTAMP, ODAM, OSR1, P2RY6, PDCD1LG2, PDPK1, PGF, PIK3CD, PLA2G2C, PLCG1, PPP1R16B, PRKCH, PRKCI, PRKD2, PTPN22, PTPRC, PTPRN, PYCARD,
RASAL3, RASSF10, RGCC, RREB1, RTN4, SAAL1, SASH3, SCAND3, SCG2, SERPINF2, SIRT6, SIX2, SLAMF1, SMARCD3, SOX11, SOX15, SP1, STAT5A, STXBP4, TBX2, TBX20, TCF7L2, TERT, TFRC, TGFBR2,
TGM1, THBS4, TLR9, TMEM119, TNF, TNFRSF13C, TNFSF13B, TNFSF4, TOX, VCAN, VEGFB, VEGFD, WNT5A, YAP1, ZFPM2, ZNF580, ZP3, ZP4
